Organism: Mus musculus
Source: miEAA, miRTarBase mature

microRNAs (5):
mmu-miR-741-3p, mmu-miR-882, mmu-miR-714, mmu-miR-185-5p, mmu-miR-3473a

microRNA set: Ddr2
